Organism: Rattus norvegicus
Source: Gene Ontology annotations
Aspect: biological process
Evidence codes: IBA biological aspect of ancestor; IEA electronic annotation; ISO sequence orthology; ISS sequence or structural similarity

Genes annotated directly (8):
- Knl1 (kinetochore scaffold 1): involved in, ISO
- Anapc15 (anaphase promoting complex subunit 15): involved in, IEA; ISS; IBA; ISO
- Prpf4b (pre-mRNA processing factor 4B): involved in, ISS; ISO
- Dusp1 (dual specificity phosphatase 1): involved in, ISS (has input UniProtKB:P26696)
- Usp44 (ubiquitin specific peptidase 44): involved in, IEA; ISO
- Lcmt1 (leucine carboxyl methyltransferase 1): acts upstream of or within, ISO | involved in, IBA
- Cdk5rap2 (CDK5 regulatory subunit associated protein 2): involved in, ISS; IBA; IEA; ISO
- Ccnb1 (cyclin B1): involved in, IEA; ISO

Further genes annotated to more specific terms (11):
Dync1li1 Gen1 Mad1l1 Mad2l1 Mad2l1bp Ndc80 Prap1 Ska1 Ska3 Tpr Xrcc3

GO term: regulation of mitotic cell cycle spindle assembly checkpoint
Any process that modulates the rate, frequency, or extent of the mitotic cell cycle spindle assembly checkpoint, a cell cycle checkpoint that delays the metaphase/anaphase transition of a mitotic nuclear division until the spindle is correctly assembled and chromosomes are attached to the spindle.
Identifier: GO:0090266
Parent terms: is a regulation of mitotic nuclear division; is a regulation of mitotic sister chromatid separation; is a regulation of mitotic metaphase/anaphase transition; is a regulation of mitotic sister chromatid segregation; is a regulation of mitotic spindle checkpoint
Regulates: regulates mitotic spindle assembly checkpoint signaling
Child terms with annotated genes: positive regulation of mitotic cell cycle spindle assembly checkpoint (7); negative regulation of mitotic spindle assembly checkpoint signaling (5)
